E2F2 (E2F transcription factor 2)
Homo sapiens, ChIP-Atlas target genes

Method: ChIP-seq peaks within 1 kb of the transcription start site, averaged over public experiments; at most 1,000 genes are listed

Genes ranked by mean peak score (1000):
MTRNR2L2, MTRNR2L8, NPAS4, IQSEC3, XKR7, CELSR3, HTR5A, GLRA1, L1CAM, H4C15, H4C14, RAB37, LOC112694756, RANBP3, EPHA10, MAPK8IP2, CPLX2, PCNA, TUBA1B, BARHL1, SST, SNAP25, CHGB, SCRT1, RGPD2,
RGPD1, SLBP, H4C12, BIRC5, MDC1, RFC1, RBL1, RIF1, NTSR2, OGDHL, UCKL1, CCDC92B, RFC4, E2F3, DNAJC6, SAC3D1, RRM1, PBK, ANK1, BLM, STK25, FANCL, NDC80, METTL4, DGCR8,
CEP295, FANCD2, GRM1, GINS3, H4C2, VWC2L, STX16, NUP155, MKI67, HES3, CDKN2D, LRRC57, HAUS2, SLC7A6OS, PRMT7, ZNF337, PTPRN, PRKDC, MCM4, TRMT2A, RANBP1, KCNK12, TTC33, TIMM21, FBXO15,
PRMT5, ZNF367, MAGOHB, SAR1B, WDR74, ZNF219, FUS, ZNFX1, POLR3E, POLD3, PARP2, AATF, PDE1C, CWC25, NPPB, SNRPB, RAD54L, LEMD3, EPM2A, TSN, MMP24, ATAD2, H4C11, UHRF1, KIFC1,
E2F1, SMPD4, MZT2B, TMEM230, DDX1, WBP2, ANKRD36C, RPL31, KLF11, DCLRE1C, CHEK1, GCFC2, RALGAPA2, PHF3, PIAS1, CHRNB2, WASHC2C, MND1, MYBL2, KIF18B, BRMS1L, ZGPAT, ARFRP1, STAU1, SNX5,
MGME1, KIF15, KIAA1143, TPRA1, ST3GAL2, MCM2, DYNC2I2, POLE4, SLC25A21, IFRD2, HIRIP3, CCDC83, XPO5, POLH, ITGB3BP, EFCAB7, DYNC1I2, ANKRD36, HMGB2, HMGA1, FMNL3, EIF4A3, CCNL1, PGBD5, GJA10,
CHRM4, RPS13, ACAD9, TSEN15, FAM177A1, DDX39B, UBAP2, ABCC6, SVOP, CDK5RAP1, ATAD5, FRA10AC1, NDUFAF5, ESF1, CDCA7, CDCA4, TIGD1, EIF4E2, VGF, SMIM13, ARHGEF39, TBX6, NPRL2, CYB561D2, CDIP1,
GTF3C3, PPM1D, PHF20, IKZF3, SPTSSA, GORASP2, DHRS4L2, SCGN, NOLC1, OPA1, SCAF1, GMCL1, FBXO5, TTI1, TMEM181, TMEM179, RPRD1B, CRH, AAR2, PTDSS1, MTERF3, RMND5A, RRM2, DDX19A, PSMD3,
PMS2, AIMP2, MZT2A, H4C8, USP14, NCOA5, VPS29, RAD9B, NUP153, MCM3, HECTD1, SLC12A5, METTL2A, PA2G4, H2AZ2, UNC80, SKA3, MRPL57, BANP, SNRPB2, IPO4, SAYSD1, H2AX, PUM2, LDAH,
HDAC2, GID8, DIDO1, H4C3, ZSWIM9, PNN, LIG1, DCK, AGPS, SRRM3, HDAC4, CEP78, USP48, PIGU, TK1, PEX3, ADAT2, NCAPH2, LMF2, ANAPC11, ALYREF, PTRHD1, LUC7L, HS3ST2, CENPO,
NOP9, HPCA, DHRS1, PTCD3, POLR1A, PDE4C, CYB5R4, WEE1, TUBGCP3, TIPIN, SF3A2, PLEKHJ1, RAD21, TRA2B, N4BP2, SRSF1, DHDDS, ACSL6, PET117, KBTBD6, KAT14, GPR78, TYMSOS, TYMS, DNAH14,
SCRT2, PTPRS, PSMD7, CCDC88A, TCEA2, NFATC3, CSTF1, AURKA, KBTBD7, EIF2S2, SEZ6L2, ASPHD1, THOC3, NME1-NME2, NME1, GPT2, TTLL4, OIP5, NUSAP1, ARL6IP1, TOMM5, GGA2, TMEM101, SACM1L, RGS3,
REXO5, KDM3A, ERI2, DTD2, MTRFR, STIL, RPIA, HAUS4, DNMT1, CNPY3, BTG3, RTEL1, GINS1, PMVK, STMN3, OPRM1, SMARCAL1, SIRT4, RIC8B, HEMK2, RBM28, WTAP, SOD2, TEFM, POGLUT3,
NAGK, CENPS-CORT, CENPS, CCDC107, TMEM116, SMC3, PDS5A, NDUFS7, MAZ, ERP29, WDPCP, SETMAR, MDH1, HJURP, ANKEF1, KATNA1, HNRNPF, SLC39A3, SEZ6, PANK4, FBXO4, SLC35E2A, TMEM106C, SEC61A1, MXD3,
FBXO33, TMEM115, NFKBIA, CDT1, IFT70A, PKP4, SSNA1, CHGA, ANAPC2, SCAPER, PDHB, PALB2, DCTN5, BUB1B, WDR35, MSH5, EXO1, YTHDF1, SPC24, NDUFS3, LHFPL5, KBTBD4, KIF23, FAM227B, DTWD1,
POLG, ODC1, CNOT1, CC2D1A, BRME1, ZNF451, SMC1B, RIBC2, PHF1, ING3, IDH3B, DEPDC1B, ZFYVE27, NUF2, NSFL1C, FILIP1L, FBXO48, APLF, PLEKHM3, GLO1, CDC7, ZNF417, TMEM18, TACO1, SFR1,
SF3B6, NOP14, GRK4, FAM228B, YEATS4, CALM2, VKORC1, TRAK2, STRADB, SNRPG, EFCAB13, DHRS2, USP1, UNK, RRP1B, PHOSPHO2, HSF2BP, CFAP210, METTL2B, CDC25A, NMT1, HNRNPDL, HES6, ENOPH1, DNAJC9,
DCAKD, CFAP20, MIPOL1, CDC16, CCDC59, AHCY, ADPGK, TMEM186, PMM2, KHK, IMPDH2, GPR6, CMTR2, RSPH3, NEIL3, GTF3A, BICDL1, TINF2, RAD23A, PIM1, LRRC58, MSH2, MFF, ZNG1A, ATXN2L,
ARF6, MDP1, THADA, ERLIN1, CSTF3, TBL3, ARSG, DYNLT2, RABGGTA, FIGNL1, ERMARD, DDX27, TRIM37, MRPL21, IGHMBP2, DEK, ATP5F1E, PRORP, PPP2R3C, MTG1, ETAA1, CLK1, APOB, RANBP2, H4C4,
EBAG9, ACYP1, XRCC5, THUMPD2, NOC4L, EPS8, DMTF1, DDX51, COA1, ZNF292, SYNGR4, SPOP, MARCHF4, APOA2, CPPED1, XRN2, SNRNP200, RNF130, PIK3R3, MTF2, MESP2, KCTD13, HEATR5A, ZNF721, SCFD1,
PIGG, NOC3L, MSH6, KCNH4, IQCH, CAPN10, AAGAB, PNPLA6, PDE8A, MTHFD2, LRP2BP, HBQ1, ANKRD37, ZFPL1, TTC32, SPC25, SCNN1G, RACGAP1, NMS, CDCA5, ACSL3, VTA1, NMBR, NBPF1, KIF2C,
GALK2, TTC23L, TPM3, TGOLN2, SMIM26, USP40, TEX14, RNF168, RAD51C, FAAH, CASP7, SRSF2, SMPD3, MFSD11, KNL1, HMGN2, E2F8, ATIC, UBE2Q1, RPS20, GRM2, C19orf53, LATS1, FMR1, UCHL5,
RO60, EZH2, ANKAR, TXNDC9, TM9SF1, PSMF1, PAQR4, NCOA3, NANP, GSPT1, EIF5B, CNPPD1, SPRYD4, TTPAL, SSRP1, ASNSD1, ASDURF, UBR2, PCNT, DCLRE1B, C21orf58, C19orf48P, AP4B1, PPRC1, POLDIP3,
IQGAP3, EIF3CL, EIF3C, CHMP4B, CCP110, C12orf57, SCNM1, RPS6, LYSMD1, KIF11, KLHL27, CFDP1, WDR33, USP37, LRPPRC, CTCF, CNOT9, TTC21B, SPAG4, DCP1A, VPS26B, NCAPD3, H3-3B, GXYLT1, EIF2AK2,
ZNF133, ZCCHC7, TIMELESS, SMG8, PARK7, NR1D1, CLEC16A, CASP8AP2, VRK2, EVI5, USP36, SEH1L, MC1R, CNTRL, CBX1, C5, WASHC1, MAD2L1BP, DDX23, CMPK2, TRIM44, MELK, U2SURP, RNF227, RHNO1,
RAD52, MRPS23, METTL9, FOXM1, ENO1, BFSP1, XKR9, VAPB, SGK3, POLE2, MLXIP, LNPK, LACTB2, DUS3L, UQCC2, TMEM209, SLF1, KIAA0825, COQ8A, XKR4, SNRPD1, SCG3, DNER, DCAF1, CYP27A1,
BTRC, RPL5, NID1, LTV1, LRRC36, KCTD19, KCNH6, KANSL3, HPS5, GTF2H1, FOXN2, FASTKD1, DDIT4, CPQ, AURKB, POLA1, PGRMC2, PCID2, MBIP, IPO7, GANAB, FBLL1, EZH1, CUL4A, AXIN2,
APMAP, USP4, HAAO, CALU, ARL17B, ARL17A, TFRC, SCAF11, NCAPH, MAT2A, HELLS, DDX56, ACYP2, ZNF56P, ZCCHC3, TXLNA, RTTN, RAD50, NHEJ1, IFNGR1, CPNE9, COPS3, AK2, SUPT3H, RAB4A,
PNPT1, AP3B2, TRIP4, TCF19, RALGAPA1, RAB29, NUDT13, NRL, NELFA, GTF2H2C, G2E3, DCAF11, CTDP1, CEP85, CCHCR1, SUZ12, MTIF2, LETM1, DEPDC1, CLU, POMZP3, PLK1, LDHA, H1-2, WASHC5,
TOB1, TEX10, STAM2, PRPF40A, NUP85, NSMCE2, C6orf136, ARL6IP6, ARHGDIA, RPLP1, NUBP1, NOP58, KIAA1586, INTS12, HNRNPH1, GSTCD, DPP9, ZNF783, WDR45B, SUPT16H, MAP3K20, H2BC17, H2AC17, EXOSC9, AP5S1,
TSLIG1, UMAD1, SRP54, SECISBP2, RPLP0, RBBP4, PSMD12, NUDCD1, MRPL58, INTS7, DTL, DAD1, CAPS2, BCL7C, RBM14-RBM4, RBM14, NABP1, MRM3, GNB2, GLOD4, FN1, ZNF846, TRIQK, PIGF, MTMR2,
CTNNB1, CRIPT, COMMD4, CERS6, ABCD3, UTS2R, THUMPD3, SLC24A1, PAQR7, LIMK2, INTS14, IARS1, HSPA1B, HSF2, FBXO31, E2F6, DR1, DERA, CEBPZ, SMC4, RPP30, IFT80, GADD45A, DDX19B, CCNA2,
B3GALNT2, AARS1, ZNF214, ZAR1L, TMEM258, TBCD, TARBP2, RRBP1, OGDH, NUP50, NLRP14, NAPB, ITFG2, GTSE1, FEN1, BRCA2, WFDC3, UBE2T, SRPK1, RAPGEF6, RAD54L2, NPM1, LMCD1, HMGCS1, DNTTIP1,
CNTLN, CD302, ZSCAN12, ZNF524, PMS1, ORMDL1, NDUFC2-KCTD14, NDUFC2, NUCLEOLIN, MRPL39, FIZ1, EIF3B, TPX2, SMYD4, RPA1, PPM1G, H3C3, GSTA4, DSN1, COX18, COPS8, PTP4A2, P4HA1, LSM5, GNE,
GDI2, DHRS4L1, UBE2D3, THEM6, SELENOI, OSTM1, KRI1, H2BC8, H2AC8, GOPC, FOXRED2, CISD2, C5orf63, ADGRF3, POLR3D, MRPS18C, LRRC45, HELQ, DHRS4, CENPX, BCL7B, ZNF644, ZNF341, MARCHF11, LRPAP1,
FEM1C, FAM185A, CLVS1, CACYBP, ZNF473, VRK3, SUMO1, NSUN5, ARPP19, ZNF76, ZBTB35, TMEM106B, TATDN3, OSBPL8, NSL1, AMER3, TBC1D15, SKP2, SGTA, RFC5, PRDX1, MGST3, LMBRD2, CCNT2, UBQLN4,
TOP2A, TMEM14B, TCFL5, STAG1, LAMTOR2, ESYT3, SPMIP6, BMPR2, VARS2, UGP2, TAF15, SYNDIG1L, SGF29, PREPL, MRPL3, CEP43, CEP152, CAMKMT, ZBTB4, VCPKMT, SLC3A2, PRIM1, PPT1, POLR2A, ENOSF1,
DNAJC11, BTBD10, AFF1, SLC25A4, RPA2, NEK3, NCAPG, MNAT1, MAMSTR, IWS1, CRNKL1, CFAP61, ATP23, ARFGAP3, SOCS7, SF3A3, SDC4, PRCC, PCLAF, ID2, DNAJC19, CCDC171, CBFA2T2, AGBL3, UMPS,
RFC2, PPP2R3B, NEURL2, KCTD5, DDX11, CYCS, CTSA, ANKRD17, RBSN, NXF1, NDUFAB1, MRPL53, MCM10, CDKN2AIP, AMMECR1L, TUFT1, TRIM33, TFEB, RMI2, PHF12, OLA1, NUDT1, MRM2, MIA2, MCM7,
BCL2L11, AP4M1, UCP2, TMSB10, STT3B, RPL37A, R3HDM2, POLR3G, PDCD5, OR1E2, NHLRC2, MCM6, MBLAC2, KDM1A, FAM110A, DCLRE1A, CISD1, ARL2BP, TNFAIP8, TMEM268, PPWD1, PPP6R3, NUTF2, MAP2K2, HRH3
